# Aortic root dilatation

Organism: Homo sapiens
Source: Enrichr library DisGeNET
Set type: genes associated with a disease
Resource: https://www.disgenet.org

Genes (25):
ACTA2 AGTR1 B3GAT3 CCL19 CHST3 COL1A1 COL5A1 COL5A2 CYP11B1 CYP17A1 FBLN5 FBN1 FBN2 GZMK HLA-DQB2 HLA-DRB1 HLA-DRB5 KCNH1 LMNA MED12 MYH11 NDE1 RAET1L SLC2A10 TGFBR2
